# ALX4 (ALX homeobox 4)

Organism: Homo sapiens
Source: ChEA3, ARCHS4 co-expression library
Content: the 300 genes whose expression follows the factor's most closely across public RNA-seq samples

Co-expressed genes (300):
UGT3A2, PRRX1, COL26A1, ECEL1, CACNA1G, COL14A1, ADGRA2, FAT4, NYNRIN, DCHS1, COL5A2, SERTAD4, FZD1, NFATC4, COL8A2, HMCN1, VEGFD, YY1P1, ADRA1D, MDFI, HOXD13, EDNRA, CDH11, COL25A1, BOC,
DKK2, MEOX2, COL11A1, NR2F1, COL5A1, GAS1, TWIST1, COL3A1, FBN3, MAST2, FKBP10, COL1A2, COL16A1, PTK7, GOLGA2P7, ABL1, PCOLCE, SFRP2, SMO, ZNF703, LMNB2, MRC2, MAB21L2, HOXD10, CHD3,
SOSTDC1, FOXC1, FBXL7, B4GALNT4, ZNF503, EEF2, HOXD9, FGFR1, EMILIN1, HOXD11, ROR2, CNTFR, PRRC2A, KIRREL1, CUL7, ADAMTS7, CAD, AMOT, ZNF512B, NLGN2, MAZ, EPHB4, ARHGEF25, PRRC2B, OLFM2,
ATN1, SERPINH1, SIX1, FBXL19, LAMB1, TEAD2, MXRA5, CAPRIN1, GTF3C1, FSTL1, LIPI, CDON, HMX1, TMEM100, FZD2, GANAB, UBA1, SSX15P, P3H3, MTND3P22, PKDCC, CYP4F22, COLEC12, KDM5C, SCARF2,
PTPRU, SIX2, COL4A3, MGARP, MKX, GRP, TSPAN9, DDR2, ILF3, ZNF768, IGF2BP1, INPPL1, TRIM28, KANK4, MTA1, RBM11, RARG, HDLBP, PRPF8, WIZ, ADGRL1, RNF40, OLFML1, SSRP1, AMOTL1,
CSNK1E, SLC4A11, PRRX2, SKI, TNC, KIF26B, FUS, FGD1, EFNB1, RAB3IL1, SIX5, MSX2, LTBP4, SAMD11, PDGFRB, ISYNA1, ZC3H7B, CBX2, INCENP, TNRC18, HCFC1, MACROH2A2, RAI1, POLE, DACT1,
COL4A5, HNRNPUL1, IL11RA, LLGL1, PTPRS, STRN4, CKAP5, TCF3, LAMB2, MYBBP1A, MYOC, SH3PXD2A, EPB41L2, PLCG1, LZTS2, ANKRD52, NID1, POGLUT3, SYDE1, NKD2, EEF1G, CDK16, EMILIN3, GCN1, GPSM1,
COL4A4, MLLT1, KANK2, PRSS35, ADAMTS10, ACIN1, PRKCSH, EGFLAM, U2AF2, NOTCH3, BTBD2, NEO1, MBD3, KIF26A, KCTD15, RFLNA, SCRIB, CARM1, TBX18, MEGF8, HNRNPL, COL23A1, PIP5K1A, TAOK2, KIF7,
INTS3, DVL2, LMX1B, PIK3R2, HSPA12B, ARHGEF17, NT5DC2, IGSF3, MARVELD1, CPSF1, SENP3, ISLR, FGF10, ANTXR1, ERF, OR51I2, MYBL2, GLT8D2, OGN, SMARCA4, COL12A1, OBSL1, SMG5, FAM168B, UBFD1,
RPL4, POLR1A, RECQL4, B4GALT2, IPO5, SLC4A2, HMGA2, ADAM33, TNPO2, VARS1, VN1R87P, SETD1A, NEURL4, IRS4, TRIL, PTMS, NONO, TSC2, LTBP3, ITM2C, PLEKHG4, SND1, KDELR1, SCAF1, INTS1,
PXDN, RPL7A, BAG6, SMAD6, RPS2, CACNA1H, FBN2, SELENON, SRRM2, GLI1, CDC42BPB, SAMD4B, PTOV1, GPR107, CDT1, MDC1, ANKRD13B, FSCN1, BCOR, DDB1, SUPT6H, BARX1, CHERP, TSPAN11, KHSRP,
ATP1A1, ESPL1, UBR4, HOXD12, APCDD1, NFE2L1, FBRSL1, KAT2A, RBFOX2, NR2F2, TTYH3, COL1A1, IRF2BP1, TBC1D2B, ASAP3, ZNF598, OLFML2B, CHD4, ZNF629, SYNGAP1, GLG1, DAB2IP, RANGAP1, EIF4G1, AP3D1
